Organism: Candida albicans SC5314
Source: Gene Ontology annotations
Aspect: molecular function
Evidence codes: IEA electronic annotation

Genes annotated directly (1):
- CAALFM_C502220CA (polyphosphatase): enables, IEA

GO term: bis(5'-adenosyl)-triphosphatase activity
Catalysis of the reaction: P(1),P(3)-bis(5'-adenosyl) triphosphate + H2O = ADP + AMP + 2 H+.
Identifier: GO:0047710
Parent terms: is a pyrophosphatase activity
